JRKL (JRK like)
Homo sapiens, ChEA3 tissue library, heart

Content: genes co-expressed with the factor in samples of this tissue

Co-expressed genes (300):
WASHC5, ATP2C1, SPTY2D1, SMIM15, FAS, ATP10D, TTC8, MAP4K5, DYNC1LI2, SLC35B3, JHY, CEP170, AP3S1, TMEM181, MCFD2, ANXA4, NCBP2, FZD6, ANKIB1, COPB1, NANP, CATSPERE, HTR7P1, ERLEC1, DHX29,
RAP1GDS1, GALNT7, MFSD1, PGM3, RIC1, TMED2, TMEM17, TWF1, GTF2H1, VPS41, TBC1D2B, JKAMP, STX2, LAMP2, CDC40, KLHL5, STX6, PSMD5, IL10RB, KCTD16, AZI2, TK2, GALNT2, RP2, ZNF699,
MFAP3L, SLC39A6, YIPF5, KIF3B, PIGV, BCL10, CALHM5, UHRF2, TRIM37, GOLGA5, POLH, SLC9A7, SLC71A2, GLS, FKBP14, BACE1, VAMP7, DCTD, CALU, POFUT1, IFNWP19, GNG12, FIG4, EHBP1, AMMECR1L,
TMEM237, DEPDC7, ADPRM, ACTR2, SLC25A43, FKTN, COG6, SNX7, SATB2, FAM171B, PDCD6, SCARB2, EXD2, EDEM1, STT3A, ARMCX3, C10orf88, DENND10, CDC50A, ZNF561, NUS1, PARP4, EDA2R, RMND1, ZCCHC7,
MYOF, STXBP5, PKD2, ZNF773, C8orf48, CNST, CDK2AP1, TMEM184C, NOMO1, SEC31A, EVA1A, AGGF1, CEPT1, LRP12, IKBIP, CYP2U1, HIF1A, SLFN12, MTDH, INTS13, NSF, FAP, MBTPS2, RAB11FIP5, ITGB1,
ZNF79, SMURF2, SLC39A11, FANK1, P4HA2, KLHL20, EXT1, SRP54, ULBP2, APH1B, RP11-686D22.7, MEAK7, LIMA1, DTD2, RNF6, DDR2, TMEM260, NABP1, GLIS3, OSBPL3, GOPC, GPX8, SHLD2, SSR1, VPS4B,
LIPA, DCTN5, GRAMD2B, RAD50, BLZF1, UTP14C, AKAP10, SUMF1, FUCA2, WDFY1, ARF4, METTL6, BET1, DNAI3, ACBD3, SNX25, ISY1-RAB43, SNX9, MAN2A1, SLC9D1, RP11-686D22.3, ANXA5, ASCC3, UBE2Q2, HNRNPA1P59,
EXT2, ZBTB1, GNAQ, TNFRSF10D, AKT3, EDIL3, RCN1, TMF1, SEC24D, ASAP2, PIGK, ALDH1L2, MYO1B, GALNT1, TBC1D19, ANKRA2, GFPT1, TAB3, TCP11L1, ANO10, TSPAN5, HHIPL1, AP4E1, TMEM44, TMEM267,
MDM2, BCAR3, ZDHHC20, ZMAT3, TPST1, TRIM34, NIPAL2, TMEM263, BFAR, SLC2A10, CRK, ZC3H7A, TBK1, TMED7-TICAM2, CTTNBP2NL, ANXA2, CERS2, CSGALNACT2, API5, KCTD11, URI1, FAM114A1, TIGD6, RUNX2, KIAA1549L,
BTD, PPFIA1, COL1A2, PRR16, TOR1B, GSDME, YME1L1, CD44, ADAM10, ZFP28, LY96, ACVR1, ZNF625-ZNF20, SERAC1, RECK, ZUP1, SERPINB8, SEC24A, CLIC4, ZNF354A, LSM11, SPATA9, PAPSS2, TWSG1, STAT1,
ORMDL1, FSTL1, RPL32P29, LTBP2, FAM3C2P, LL22NC03-80A10.6, RPL23AP7, TNFRSF10B, SEL1L3, CAPN2, CLINT1, STIMATE, BACE2, PRKCA, SH3RF1, TRPA1, TCTN3, ANKRD6, APBB2, AC090094.1, SEPTIN2, RNF170, DYNLT3, TMED3, TIGAR,
XPC, STARD5, CNN3, LOX, GALNT10, TPBG, GLT8D1, ADAM9, ADCY7, L3HYPDH, RUNX1, AP3B1, BTBD10, SUSD1, DUSP14, ITGBL1, SPARC, NAT1, CCNG2, NRBF2, RBM43, PIGN, LOXL2, EXOC1, DDAH1
